Organism: Arabidopsis thaliana
Source: Plant Cistrome DAP-seq (O'Malley et al. 2016) (part 1 of 2)
Assay: DAP-seq on PCR-amplified, unmethylated leaf genomic DNA
Peaks: 13743
Target rule: peak summit from 1,000 bp upstream to 200 bp downstream of the gene start

Genes with a peak near their start (4403):
3BETAHSD/D1, 4CL2, 4CL8, 5-FCL, 5PTASE13, A/N-InvF, AAC1, AAK6, AAP6, AAP8, AATP1, ABA1, ABAP1, ABCA11, ABCB28, ABCB7, ABCC1, ABCC11, ABCC15, ABCE3, ABCG12, ABCG16, ABCG2, ABCG20, ABCG25,
ABCG30, ABCG32, ABCG34, ABCG41, ABCI14, ABCI8, ABF1, ABF2, ABF4, ABI2, ABI4, ABIL2, ABS2, ACA8, ACBP6, ACD11, ACD5, ACI1, ACLA-1, ACO2, ACP3, ACP5, ACR4, ACR9, ACT2,
ACT4, ACX1, ACX3, ADA2B, ADF10, ADL6, ADS2, ADT4, AFH14, AGAL1, AGC2-1, AGG2, AGL102, AGL105, AGL18, AGL20, AGL43, AGL53, AGL6, AGL75, AGL80, AGL82, AGL83, AGL93, AGP20,
AGP31, AGT3, AHG1, AHL19, AIF1, AILP1, AIR9, AK-HSDH II, AL4, ALA1, ALB4, ALD1, ALDH11A3, ALDH12A1, ALDH3F1, ALDH3H1, ALDH6B2, ALE1, ALN, ALPHA DOX2, ALPHA-SNAP1, ALY1, AMT2, ANAC026, ANK1,
ANNAT1, ANNAT4, ANX2, AO1, AO4, APC11, APC2, APD1, APL, APP1, APR3, APT2, AR781, ARA-2, ARA4, ARAB-1, ARD1, ARF1, ARF17, ARFB1B, ARI15, ARI16, ARI7, ARL1, ARL2,
ARO1, ARO4, ARP, ARP2, ARP8, ARR7, ArRABA1h, ARV2, ASAT1, ASG1, ASY1, AT-HSFA5, AT1G01400, AT1G01660, AT1G02290, AT1G02300, AT1G02320, AT1G02330, AT1G02350, AT1G02570, AT1G02575, AT1G02710, AT1G02760, AT1G02770, AT1G02810,
AT1G03230, AT1G03640, AT1G03650, AT1G03660, AT1G03710, AT1G03740, AT1G03920, AT1G04000, AT1G04280, AT1G04320, AT1G04360, AT1G04420, AT1G04500, AT1G04625, AT1G04660, AT1G04684, AT1G04790, AT1G04830, AT1G05090, AT1G05291, AT1G05340, AT1G05370, AT1G05770, AT1G05780, AT1G05970,
AT1G05990, AT1G06320, AT1G06340, AT1G06360, AT1G06480, AT1G06510, AT1G06580, AT1G06640, AT1G06690, AT1G06700, AT1G06790, AT1G06860, AT1G06980, AT1G06990, AT1G07040, AT1G07050, AT1G07135, AT1G07210, AT1G07615, AT1G07700, AT1G07705, AT1G07990, AT1G08032, AT1G08035, AT1G08170,
AT1G08530, AT1G08592, AT1G08710, AT1G08800, AT1G09195, AT1G09200, AT1G09460, AT1G09640, AT1G09680, AT1G09920, AT1G09995, AT1G10000, AT1G10090, AT1G10280, AT1G10310, AT1G10380, AT1G10586, AT1G10650, AT1G10652, AT1G10745, AT1G10747, AT1G10780, AT1G10790, AT1G11145, AT1G11170,
AT1G11185, AT1G11220, AT1G11320, AT1G11490, AT1G11500, AT1G11620, AT1G11655, AT1G11660, AT1G11765, AT1G11925, AT1G11950, AT1G12170, AT1G12180, AT1G12500, AT1G12660, AT1G12663, AT1G12760, AT1G12800, AT1G12805, AT1G12938, AT1G12960, AT1G13160, AT1G13190, AT1G13360, AT1G13390,
AT1G13490, AT1G13605, AT1G13607, AT1G13670, AT1G13720, AT1G13750, AT1G13755, AT1G13880, AT1G13930, AT1G14040, AT1G14170, AT1G14180, AT1G14190, AT1G14210, AT1G14260, AT1G14460, AT1G14470, AT1G14930, AT1G14940, AT1G15015, AT1G15330, AT1G15470, AT1G15590, AT1G15600, AT1G15640,
AT1G15757, AT1G15890, AT1G16020, AT1G16500, AT1G16515, AT1G16840, AT1G17030, AT1G17080, AT1G17285, AT1G17310, AT1G17330, AT1G17360, AT1G17410, AT1G17500, AT1G17540, AT1G17545, AT1G17790, AT1G17850, AT1G17860, AT1G18850, AT1G18980, AT1G19160, AT1G19170, AT1G19460, AT1G19620,
AT1G19900, AT1G20030, AT1G20070, AT1G20240, AT1G20250, AT1G20470, AT1G20490, AT1G20530, AT1G20640, AT1G20735, AT1G20750, AT1G20790, AT1G20795, AT1G20920, AT1G20940, AT1G20970, AT1G21150, AT1G21400, AT1G21475, AT1G21695, AT1G21810, AT1G21830, AT1G21835, AT1G22000, AT1G22010,
AT1G22100, AT1G22200, AT1G22250, AT1G22330, AT1G22430, AT1G22570, AT1G22630, AT1G22670, AT1G23160, AT1G23205, AT1G23240, AT1G23640, AT1G24160, AT1G24220, AT1G24560, AT1G24577, AT1G24580, AT1G25422, AT1G26090, AT1G26220, AT1G26250, AT1G26290, AT1G26380, AT1G26410, AT1G26450,
AT1G26620, AT1G26720, AT1G26790, AT1G26795, AT1G26797, AT1G26916, AT1G26920, AT1G27020, AT1G27090, AT1G27190, AT1G27240, AT1G27260, AT1G27270, AT1G27550, AT1G27610, AT1G27620, AT1G27640, AT1G28060, AT1G28070, AT1G28100, AT1G28140, AT1G28190, AT1G28240, AT1G28280, AT1G28306,
AT1G28307, AT1G28310, AT1G28395, AT1G28590, AT1G28810, AT1G28850, AT1G28860, AT1G28870, AT1G28930, AT1G28940, AT1G28950, AT1G28970, AT1G29090, AT1G29120, AT1G29290, AT1G29357, AT1G29370, AT1G29380, AT1G29640, AT1G29660, AT1G29670, AT1G29730, AT1G29785, AT1G29790, AT1G29965,
AT1G30090, AT1G30170, AT1G30190, AT1G30240, AT1G30250, AT1G30280, AT1G30290, AT1G30350, AT1G30430, AT1G30473, AT1G30540, AT1G30730, AT1G30740, AT1G30800, AT1G31040, AT1G31090, AT1G31110, AT1G31270, AT1G31310, AT1G31335, AT1G31530, AT1G31670, AT1G31690, AT1G31710, AT1G31760,
AT1G31772, AT1G31950, AT1G31990, AT1G32020, AT1G32030, AT1G32090, AT1G32260, AT1G32415, AT1G32460, AT1G32600, AT1G33010, AT1G33100, AT1G33170, AT1G33270, AT1G33320, AT1G33670, AT1G33760, AT1G33930, AT1G33940, AT1G34041, AT1G34042, AT1G34060, AT1G34070, AT1G34270, AT1G34280,
AT1G34340, AT1G34510, AT1G34570, AT1G34575, AT1G34580, AT1G34640, AT1G34750, AT1G35340, AT1G35461, AT1G35510, AT1G35610, AT1G35830, AT1G36060, AT1G36390, AT1G36510, AT1G36675, AT1G36730, AT1G36732, AT1G36940, AT1G37162, AT1G41875, AT1G42120, AT1G42525, AT1G42960, AT1G43415,
AT1G44020, AT1G44050, AT1G44094, AT1G44130, AT1G44180, AT1G44810, AT1G44920, AT1G45160, AT1G45165, AT1G45207, AT1G45229, AT1G45230, AT1G45242, AT1G45244, AT1G45545, AT1G45688, AT1G46336, AT1G46554, AT1G47280, AT1G47317, AT1G47410, AT1G47495, AT1G47578, AT1G47610, AT1G47655,
AT1G47780, AT1G47786, AT1G47810, AT1G47830, AT1G47940, AT1G48090, AT1G48195, AT1G48490, AT1G48510, AT1G48530, AT1G48540, AT1G48560, AT1G48698, AT1G48950, AT1G49180, AT1G49220, AT1G49230, AT1G49460, AT1G49570, AT1G49900, AT1G50000, AT1G50160, AT1G50220, AT1G50340, AT1G50410,
AT1G50660, AT1G50790, AT1G50880, AT1G51230, AT1G51240, AT1G51250, AT1G51480, AT1G51520, AT1G51610, AT1G51820, AT1G51823, AT1G51900, AT1G51910, AT1G51930, AT1G52050, AT1G52140, AT1G52200, AT1G52315, AT1G52343, AT1G52347, AT1G52470, AT1G52615, AT1G52618, AT1G52680, AT1G52750,
AT1G52790, AT1G52800, AT1G52857, AT1G52860, AT1G52870, AT1G52900, AT1G52950, AT1G53039, AT1G53040, AT1G53060, AT1G53163, AT1G53180, AT1G53400, AT1G53420, AT1G53450, AT1G53460, AT1G53541, AT1G53542, AT1G53543, AT1G53710, AT1G54095, AT1G54220, AT1G54240, AT1G54280, AT1G54410,
AT1G54420, AT1G54440, AT1G54460, AT1G54520, AT1G54575, AT1G54610, AT1G54775, AT1G54880, AT1G54920, AT1G54950, AT1G55170, AT1G55260, AT1G55530, AT1G55760, AT1G55928, AT1G55950, AT1G56080, AT1G56233, AT1G56270, AT1G56385, AT1G56418, AT1G56680, AT1G57710, AT1G57777, AT1G57780,
AT1G57790, AT1G57980, AT1G58050, AT1G58055, AT1G58110, AT1G58120, AT1G58122, AT1G58310, AT1G58390, AT1G58460, AT1G59790, AT1G59835, AT1G60000, AT1G60010, AT1G60060, AT1G60070, AT1G60095, AT1G60240, AT1G60340, AT1G60505, AT1G60900, AT1G61060, AT1G61065, AT1G61105, AT1G61150,
AT1G61160, AT1G61165, AT1G61190, AT1G61480, AT1G61660, AT1G61670, AT1G61990, AT1G62225, AT1G62240, AT1G62270, AT1G62290, AT1G62310, AT1G62350, AT1G62410, AT1G62480, AT1G62863, AT1G63105, AT1G63295, AT1G63430, AT1G63480, AT1G63600, AT1G63640, AT1G63660, AT1G63740, AT1G63790,
AT1G64020, AT1G64100, AT1G64150, AT1G64320, AT1G64385, AT1G64470, AT1G64490, AT1G64710, AT1G64820, AT1G64850, AT1G64880, AT1G65000, AT1G65270, AT1G65280, AT1G65295, AT1G65352, AT1G65550, AT1G65720, AT1G65907, AT1G65950, AT1G66060, AT1G66310, AT1G66320, AT1G66460, AT1G66620,
AT1G66800, AT1G66810, AT1G67000, AT1G67025, AT1G67060, AT1G67150, AT1G67190, AT1G67360, AT1G67390, AT1G67410, AT1G67420, AT1G67450, AT1G67455, AT1G67460, AT1G67470, AT1G67780, AT1G67850, AT1G68030, AT1G68040, AT1G68230, AT1G68430, AT1G68500, AT1G68568, AT1G68700, AT1G68730,
AT1G68905, AT1G68920, AT1G68935, AT1G68940, AT1G68945, AT1G68970, AT1G68980, AT1G69090, AT1G69100, AT1G69250, AT1G69450, AT1G69485, AT1G69572, AT1G69610, AT1G69760, AT1G69818, AT1G69825, AT1G69840, AT1G70040, AT1G70180, AT1G70200, AT1G70390, AT1G70640, AT1G70770, AT1G70944,
AT1G70985, AT1G71000, AT1G71140, AT1G71280, AT1G71290, AT1G71320, AT1G71370, AT1G71460, AT1G71480, AT1G71810, AT1G71910, AT1G71940, AT1G71980, AT1G72010, AT1G72070, AT1G72080, AT1G72090, AT1G72130, AT1G72200, AT1G72390, AT1G72570, AT1G72840, AT1G72852, AT1G72855, AT1G73066,
AT1G73160, AT1G73200, AT1G73390, AT1G73550, AT1G73560, AT1G73570, AT1G73602, AT1G73940, AT1G73980, AT1G74055, AT1G74440, AT1G74490, AT1G74510, AT1G74610, AT1G74620, AT1G74870, AT1G74929, AT1G75090, AT1G75140, AT1G75150, AT1G75160, AT1G75180, AT1G75190, AT1G75335, AT1G75510,
AT1G75530, AT1G75560, AT1G75570, AT1G75600, AT1G75640, AT1G75650, AT1G75760, AT1G75800, AT1G75880, AT1G75890, AT1G76010, AT1G76140, AT1G76170, AT1G76210, AT1G76270, AT1G76280, AT1G76330, AT1G76360, AT1G76460, AT1G76510, AT1G76550, AT1G76590, AT1G76640, AT1G76728, AT1G76940,
AT1G76970, AT1G77160, AT1G77220, AT1G77600, AT1G77660, AT1G77700, AT1G77855, AT1G77930, AT1G78010, AT1G78476, AT1G78730, AT1G78830, AT1G78840, AT1G78850, AT1G79080, AT1G79130, AT1G79150, AT1G79420, AT1G79520, AT1G79529, AT1G79620, AT1G79640, AT1G80120, AT1G80130, AT1G80280,
AT1G80290, AT1G80400, AT1G80780, AT1G80850, AT1G80970, AT2G01023, AT2G01160, AT2G01250, AT2G01330, AT2G01540, AT2G01560, AT2G01610, AT2G01810, AT2G01818, AT2G01820, AT2G02515, AT2G02610, AT2G02720, AT2G02960, AT2G03010, AT2G03260, AT2G03380, AT2G03460, AT2G03490, AT2G03560,
AT2G03770, AT2G04034, AT2G04100, AT2G04115, AT2G04280, AT2G04360, AT2G04440, AT2G04570, AT2G04675, AT2G04680, AT2G04790, AT2G04850, AT2G04860, AT2G04900, AT2G04910, AT2G04930, AT2G05330, AT2G05500, AT2G05510, AT2G05600, AT2G06020, AT2G06090, AT2G07676, AT2G09970, AT2G09990,
AT2G10014, AT2G10260, AT2G10450, AT2G11010, AT2G11462, AT2G11851, AT2G12400, AT2G12646, AT2G12935, AT2G13126, AT2G13623, AT2G13690, AT2G13720, AT2G13840, AT2G14080, AT2G14110, AT2G14660, AT2G14692, AT2G14830, AT2G15020, AT2G15025, AT2G15029, AT2G15260, AT2G15318, AT2G15325,
AT2G15440, AT2G15670, AT2G15770, AT2G15860, AT2G15930, AT2G15950, AT2G15960, AT2G16005, AT2G16050, AT2G16225, AT2G16290, AT2G16365, AT2G16380, AT2G16490, AT2G16580, AT2G16592, AT2G16620, AT2G17000, AT2G17170, AT2G17280, AT2G17360, AT2G17442, AT2G17590, AT2G17710, AT2G17723,
AT2G17860, AT2G17880, AT2G18180, AT2G18240, AT2G18310, AT2G18320, AT2G18540, AT2G18560, AT2G18590, AT2G18630, AT2G18720, AT2G18750, AT2G18810, AT2G18830, AT2G18840, AT2G18860, AT2G18969, AT2G19000, AT2G19050, AT2G19146, AT2G19150, AT2G19290, AT2G19410, AT2G19420, AT2G19582,
AT2G19660, AT2G19780, AT2G19850, AT2G20030, AT2G20070, AT2G20080, AT2G20360, AT2G20595, AT2G20597, AT2G20710, AT2G21120, AT2G21130, AT2G21195, AT2G21200, AT2G21235, AT2G21420, AT2G21430, AT2G21500, AT2G21530, AT2G21560, AT2G21580, AT2G21690, AT2G22030, AT2G22110, AT2G22120,
AT2G22145, AT2G22482, AT2G22620, AT2G22820, AT2G22821, AT2G22880, AT2G22890, AT2G22905, AT2G22955, AT2G23067, AT2G23160, AT2G23321, AT2G23672, AT2G23790, AT2G23900, AT2G23940, AT2G23945, AT2G24140, AT2G24240, AT2G24250, AT2G24340, AT2G24350, AT2G24440, AT2G24550, AT2G24600,
AT2G24617, AT2G24700, AT2G24755, AT2G24830, AT2G24834, AT2G24860, AT2G24870, AT2G24880, AT2G25210, AT2G25330, AT2G25355, AT2G25530, AT2G25565, AT2G25605, AT2G25910, AT2G25950, AT2G25980, AT2G25990, AT2G26270, AT2G26360, AT2G26370, AT2G26440, AT2G26470, AT2G26730, AT2G26800,
AT2G26940, AT2G27180, AT2G27200, AT2G27315, AT2G27430, AT2G27460, AT2G27535, AT2G27660, AT2G27680, AT2G27700, AT2G27710, AT2G27950, AT2G28220, AT2G28510, AT2G28580, AT2G28680, AT2G28770, AT2G28990, AT2G29040, AT2G29060, AT2G29370, AT2G29620, AT2G30020, AT2G30032, AT2G30220,
AT2G30430, AT2G30530, AT2G30600, AT2G30615, AT2G30660, AT2G30720, AT2G30730, AT2G30945, AT2G30985, AT2G31005, AT2G31010, AT2G31140, AT2G31215, AT2G31345, AT2G31370, AT2G31432, AT2G31585, AT2G32110, AT2G32130, AT2G32280, AT2G32350, AT2G32360, AT2G32470, AT2G32500, AT2G32520,
AT2G32710, AT2G32750, AT2G32870, AT2G32880, AT2G32885, AT2G33160, AT2G33255, AT2G33490, AT2G33510, AT2G33680, AT2G33760, AT2G33830, AT2G33950, AT2G33960, AT2G34160, AT2G34170, AT2G34185, AT2G34270, AT2G34280, AT2G34300, AT2G34315, AT2G34840, AT2G34890, AT2G34910, AT2G35155,
AT2G35250, AT2G35260, AT2G35345, AT2G35382, AT2G35384, AT2G35387, AT2G35733, AT2G35736, AT2G36110, AT2G36320, AT2G36325, AT2G36410, AT2G36430, AT2G36470, AT2G36500, AT2G36600, AT2G36630, AT2G36695, AT2G36724, AT2G36950, AT2G37050, AT2G37140, AT2G37195, AT2G37200, AT2G37220,
AT2G37230, AT2G37400, AT2G37478, AT2G37480, AT2G37580, AT2G37700, AT2G37840, AT2G38000, AT2G38010, AT2G38180, AT2G38250, AT2G38330, AT2G38350, AT2G38380, AT2G38390, AT2G38410, AT2G38420, AT2G38510, AT2G39020, AT2G39210, AT2G39300, AT2G39540, AT2G39630, AT2G39750, AT2G39790,
AT2G39860, AT2G39920, AT2G40008, AT2G40081, AT2G40110, AT2G40113, AT2G40120, AT2G40130, AT2G40240, AT2G40260, AT2G40280, AT2G40350, AT2G40480, AT2G40560, AT2G40570, AT2G40620, AT2G40630, AT2G40660, AT2G40745, AT2G40815, AT2G40980, AT2G41060, AT2G41120, AT2G41130, AT2G41190,
AT2G41200, AT2G41330, AT2G41410, AT2G41415, AT2G41620, AT2G41670, AT2G41730, AT2G41820, AT2G41840, AT2G41870, AT2G41930, AT2G42040, AT2G42110, AT2G42180, AT2G42190, AT2G42460, AT2G42470, AT2G42640, AT2G42660, AT2G42835, AT2G43140, AT2G43200, AT2G43420, AT2G43440, AT2G43445,
AT2G43470, AT2G43500, AT2G43590, AT2G43860, AT2G43870, AT2G43871, AT2G43880, AT2G44010, AT2G44020, AT2G44030, AT2G44140, AT2G44430, AT2G44660, AT2G44760, AT2G45020, AT2G45180, AT2G45434, AT2G45850, AT2G45990, AT2G46060, AT2G46420, AT2G46540, AT2G46550, AT2G46580, AT2G46910,
AT2G46995, AT2G47120, AT2G47360, AT2G47410, AT2G47440, AT2G47500, AT2G47550, AT2G47870, AT3G01160, AT3G01230, AT3G01240, AT3G01311, AT3G01313, AT3G01316, AT3G01360, AT3G01516, AT3G01750, AT3G01870, AT3G01930, AT3G01960, AT3G02065, AT3G02290, AT3G02490, AT3G02610, AT3G02740,
AT3G02840, AT3G03000, AT3G03170, AT3G03240, AT3G03272, AT3G03400, AT3G03510, AT3G03560, AT3G03570, AT3G03776, AT3G03852, AT3G03920, AT3G03990, AT3G04010, AT3G04020, AT3G04181, AT3G04440, AT3G04480, AT3G04485, AT3G04550, AT3G04760, AT3G04855, AT3G04900, AT3G04903, AT3G05220,
AT3G05327, AT3G05440, AT3G05470, AT3G05540, AT3G05610, AT3G05640, AT3G05741, AT3G05746, AT3G05830, AT3G05858, AT3G05860, AT3G05910, AT3G05932, AT3G05937, AT3G05990, AT3G06000, AT3G06390, AT3G06480, AT3G06590, AT3G06620, AT3G06660, AT3G06840, AT3G06970, AT3G06980, AT3G07320,
AT3G07640, AT3G07660, AT3G07670, AT3G07760, AT3G07950, AT3G08030, AT3G08520, AT3G08570, AT3G08610, AT3G08620, AT3G08650, AT3G08762, AT3G08870, AT3G08880, AT3G09020, AT3G09085, AT3G09100, AT3G09160, AT3G09162, AT3G09280, AT3G09405, AT3G09510, AT3G10030, AT3G10035, AT3G10116,
AT3G10120, AT3G10240, AT3G10260, AT3G10430, AT3G10460, AT3G10585, AT3G10630, AT3G10760, AT3G11130, AT3G11150, AT3G11395, AT3G11460, AT3G11500, AT3G11505, AT3G11590, AT3G11680, AT3G11690, AT3G11720, AT3G11825, AT3G11830, AT3G11920, AT3G12320, AT3G12340, AT3G12410, AT3G12420,
AT3G12510, AT3G12830, AT3G12965, AT3G13000, AT3G13030, AT3G13061, AT3G13062, AT3G13120, AT3G13140, AT3G13227, AT3G13410, AT3G13420, AT3G13525, AT3G13580, AT3G13590, AT3G13662, AT3G13820, AT3G13880, AT3G13930, AT3G14030, AT3G14170, AT3G14172, AT3G14240, AT3G14320, AT3G14360,
AT3G14395, AT3G14560, AT3G14855, AT3G14960, AT3G15115, AT3G15220, AT3G15240, AT3G15250, AT3G15260, AT3G15358, AT3G15410, AT3G15440, AT3G15450, AT3G15536, AT3G15570, AT3G15578, AT3G15720, AT3G15740, AT3G15750, AT3G15830, AT3G16020, AT3G16040, AT3G16060, AT3G16070, AT3G16310,
AT3G16510, AT3G16560, AT3G16600, AT3G16680, AT3G16712, AT3G16895, AT3G16940, AT3G17100, AT3G17120, AT3G17140, AT3G17150, AT3G17261, AT3G17265, AT3G17400, AT3G17550, AT3G17560, AT3G17580, AT3G17680, AT3G17845, AT3G17920, AT3G18350, AT3G18410, AT3G18580, AT3G18700, AT3G18720,
AT3G18773, AT3G18930, AT3G19010, AT3G19035, AT3G19055, AT3G19320, AT3G19330, AT3G19360, AT3G19430, AT3G19500, AT3G19515, AT3G19520, AT3G19560, AT3G19660, AT3G19663, AT3G19680, AT3G19740, AT3G20015, AT3G20030, AT3G20220, AT3G20280, AT3G20530, AT3G20555, AT3G20590, AT3G20640,
AT3G20870, AT3G20920, AT3G20930, AT3G21140, AT3G21170, AT3G21330, AT3G21338, AT3G21351, AT3G21380, AT3G21410, AT3G21450, AT3G21600, AT3G21620, AT3G21910, AT3G21950, AT3G22057, AT3G22160, AT3G22210, AT3G22220, AT3G22230, AT3G22345, AT3G22421, AT3G22430, AT3G22540, AT3G22750,
AT3G22910, AT3G22920, AT3G22961, AT3G23060, AT3G23145, AT3G23170, AT3G23360, AT3G23370, AT3G23540, AT3G23605, AT3G23650, AT3G23910, AT3G23950, AT3G23955, AT3G23960, AT3G24040, AT3G24068, AT3G24070, AT3G24080, AT3G24150, AT3G24332, AT3G24460, AT3G24510, AT3G24513, AT3G24542,
AT3G24615, AT3G24690, AT3G25080, AT3G25090, AT3G25233, AT3G25240, AT3G25270, AT3G25280, AT3G25290, AT3G25410, AT3G25597, AT3G25640, AT3G25715, AT3G25720, AT3G25750, AT3G25950, AT3G26100, AT3G26510, AT3G26511, AT3G26560, AT3G26561, AT3G26590, AT3G26742, AT3G26782, AT3G26880,
AT3G26910, AT3G27120, AT3G27210, AT3G27325, AT3G27331, AT3G27350, AT3G27360, AT3G27510, AT3G27680, AT3G27870, AT3G27880, AT3G27910, AT3G28020, AT3G28040, AT3G28120, AT3G28140, AT3G28260, AT3G28321, AT3G28550, AT3G28630, AT3G28640, AT3G28660, AT3G28715, AT3G29034, AT3G29050,
AT3G29185, AT3G29450, AT3G29635, AT3G29785, AT3G30390, AT3G30391, AT3G30456, AT3G30730, AT3G30778, AT3G30840, AT3G30845, AT3G32040, AT3G32904, AT3G32980, AT3G41761, AT3G42148, AT3G42150, AT3G42390, AT3G42728, AT3G42800, AT3G42970, AT3G43180, AT3G43240, AT3G43250, AT3G43431,
AT3G43550, AT3G43670, AT3G43710, AT3G43850, AT3G43930, AT3G44070, AT3G44150, AT3G44235, AT3G44330, AT3G44610, AT3G44710, AT3G44783, AT3G44810, AT3G44980, AT3G45080, AT3G45090, AT3G45220, AT3G45248, AT3G45275, AT3G45410, AT3G45430, AT3G45480, AT3G45500, AT3G45540, AT3G45670,
AT3G45710, AT3G45740, AT3G45760, AT3G45830, AT3G46170, AT3G46210, AT3G46220, AT3G46280, AT3G46390, AT3G46400, AT3G46470, AT3G46666, AT3G46720, AT3G46840, AT3G46901, AT3G46910, AT3G47010, AT3G47020, AT3G47160, AT3G47210, AT3G47341, AT3G47380, AT3G47543, AT3G47590, AT3G47840,
AT3G47850, AT3G48180, AT3G48185, AT3G48600, AT3G48745, AT3G48970, AT3G49150, AT3G49307, AT3G49510, AT3G49520, AT3G49551, AT3G49560, AT3G49610, AT3G49770, AT3G49890, AT3G50020, AT3G50090, AT3G50120, AT3G50123, AT3G50130, AT3G50210, AT3G50270, AT3G50320, AT3G50420, AT3G50570,
AT3G50640, AT3G50710, AT3G50900, AT3G50940, AT3G51057, AT3G51090, AT3G51171, AT3G51200, AT3G51230, AT3G51320, AT3G51325, AT3G51400, AT3G51620, AT3G51632, AT3G51700, AT3G52120, AT3G52240, AT3G52250, AT3G52350, AT3G52480, AT3G52730, AT3G52800, AT3G52860, AT3G52941, AT3G52950,
AT3G53065, AT3G53075, AT3G53250, AT3G53310, AT3G53730, AT3G53740, AT3G53910, AT3G53990, AT3G54060, AT3G54070, AT3G54100, AT3G54250, AT3G54290, AT3G54730, AT3G54750, AT3G55020, AT3G55190, AT3G55540, AT3G55550, AT3G55573, AT3G55580, AT3G55640, AT3G55677, AT3G55790, AT3G55795,
AT3G55870, AT3G56030, AT3G56130, AT3G56140, AT3G56320, AT3G56330, AT3G56390, AT3G56410, AT3G56570, AT3G56720, AT3G56880, AT3G56890, AT3G56891, AT3G57020, AT3G57072, AT3G57100, AT3G57160, AT3G57400, AT3G57470, AT3G57750, AT3G57770, AT3G57790, AT3G58080, AT3G58110, AT3G58140,
AT3G58240, AT3G58250, AT3G58290, AT3G58300, AT3G58330, AT3G58360, AT3G58370, AT3G58390, AT3G58580, AT3G58610, AT3G58660, AT3G58690, AT3G58860, AT3G58880, AT3G58890, AT3G58960, AT3G59020, AT3G59210, AT3G59340, AT3G59350, AT3G59480, AT3G59570, AT3G59620, AT3G59730, AT3G59750,
AT3G59923, AT3G59940, AT3G60200, AT3G60318, AT3G60380, AT3G60440, AT3G60510, AT3G60647, AT3G60650, AT3G60700, AT3G60805, AT3G60961, AT3G61105, AT3G61340, AT3G61420, AT3G61500, AT3G61720, AT3G61770, AT3G61900, AT3G62000, AT3G62070, AT3G62080, AT3G62320, AT3G62330, AT3G62350,
AT3G62360, AT3G62450, AT3G62499, AT3G62510, AT3G62540, AT3G62550, AT3G62730, AT3G62735, AT3G62840, AT3G62870, AT3G62940, AT3G63006, AT3G63290, AT4G00170, AT4G00238, AT4G00320, AT4G00600, AT4G00695, AT4G01000, AT4G01030, AT4G01110, AT4G01130, AT4G01575, AT4G01670, AT4G01865,
AT4G01880, AT4G02220, AT4G02310, AT4G02541, AT4G02580, AT4G02630, AT4G02655, AT4G02660, AT4G02733, AT4G02840, AT4G02910, AT4G03038, AT4G03090, AT4G03115, AT4G03120, AT4G03130, AT4G03140, AT4G03150, AT4G03220, AT4G03410, AT4G03565, AT4G03600, AT4G03610, AT4G03620, AT4G03728,
AT4G03811, AT4G04190, AT4G04460, AT4G04580, AT4G04730, AT4G04775, AT4G04957, AT4G04972, AT4G05060, AT4G05070, AT4G05071, AT4G05091, AT4G05160, AT4G05170, AT4G05230, AT4G05265, AT4G05310, AT4G05380, AT4G05460, AT4G05494, AT4G05620, AT4G06534, AT4G08263, AT4G08520, AT4G08530,
AT4G08640, AT4G08690, AT4G09090, AT4G09110, AT4G09130, AT4G09587, AT4G09840, AT4G09850, AT4G10010, AT4G10080, AT4G10112, AT4G10130, AT4G10140, AT4G10150, AT4G10160, AT4G10170, AT4G10210, AT4G10290, AT4G10360, AT4G10500, AT4G10550, AT4G10730, AT4G10780, AT4G10810, AT4G10815,
AT4G10870, AT4G10890, AT4G10910, AT4G11190, AT4G11210, AT4G11350, AT4G11355, AT4G11580, AT4G11590, AT4G11630, AT4G11770, AT4G11810, AT4G11910, AT4G11970, AT4G11985, AT4G12140, AT4G12210, AT4G12334, AT4G12540, AT4G12600, AT4G12680, AT4G12740, AT4G12750, AT4G12825, AT4G12840,
AT4G12850, AT4G13000, AT4G13010, AT4G13030, AT4G13040, AT4G13060, AT4G13100, AT4G13180, AT4G13400, AT4G13580, AT4G13600, AT4G13790, AT4G13840, AT4G13968, AT4G14020, AT4G14103, AT4G14200, AT4G14240, AT4G14260, AT4G14270, AT4G14305, AT4G14380, AT4G14530, AT4G14720, AT4G14805,
AT4G14810, AT4G14815, AT4G14820, AT4G14905, AT4G15050, AT4G15060, AT4G15061, AT4G15070, AT4G15075, AT4G15096, AT4G15430, AT4G15545, AT4G15610, AT4G15620, AT4G15660, AT4G15680, AT4G15700, AT4G15755, AT4G15775, AT4G15990, AT4G16000, AT4G16008, AT4G16045, AT4G16080, AT4G16090

Regulon: RVE1 binding targets
Family: MYBrelated
Product: Homeodomain-like superfamily protein
GEO sample: GSM1925528
